monomeric
Homo sapiens, Harmonizome dataset Phosphosite Textmining Biological Term Annotations

Set type: biological term
Association: protein-biological term associations by occurrence of biological term in abstracts of publications describing phosphosite on protein
Measurement: association by text-mining

Genes (59):
- CFL1 (cofilin 1)
- APP (amyloid beta precursor protein)
- PTK2 (protein tyrosine kinase 2)
- PDPK1 (3-phosphoinositide dependent protein kinase 1)
- POU1F1 (POU class 1 homeobox 1)
- DMTN (dematin actin binding protein)
- SNCA (synuclein alpha)
- YWHAZ (tyrosine 3-monooxygenase/tryptophan 5-monooxygenase activation protein zeta)
- CREB1 (cAMP responsive element binding protein 1)
- CRK (CRK proto-oncogene, adaptor protein)
- GPSM3 (G protein signaling modulator 3)
- GGA3 (golgi associated, gamma adaptin ear containing, ARF binding protein 3)
- CDK16 (cyclin dependent kinase 16)
- MITF (melanocyte inducing transcription factor)
- AQP2 (aquaporin 2)
- MAP2K1 (mitogen-activated protein kinase kinase 1)
- STAT3 (signal transducer and activator of transcription 3)
- MAPK1 (mitogen-activated protein kinase 1)
- ITGB3 (integrin subunit beta 3)
- MAPK3 (mitogen-activated protein kinase 3)
- CTNNB1 (catenin beta 1)
- SDC2 (syndecan 2)
- ATXN3 (ataxin 3)
- YWHAH (tyrosine 3-monooxygenase/tryptophan 5-monooxygenase activation protein eta)
- CDK5R1 (cyclin dependent kinase 5 regulatory subunit 1)
- FADD (Fas associated via death domain)
- CCNA2 (cyclin A2)
- PLN (phospholamban)
- STK4 (serine/threonine kinase 4)
- ERBB2 (erb-b2 receptor tyrosine kinase 2)
- AKT1 (AKT serine/threonine kinase 1)
- MAPK8IP1 (mitogen-activated protein kinase 8 interacting protein 1)
- PRC1 (protein regulator of cytokinesis 1)
- INSR (insulin receptor)
- RET (ret proto-oncogene)
- TP53 (tumor protein p53)
- VASP (vasodilator stimulated phosphoprotein)
- DARS1 (aspartyl-tRNA synthetase 1)
- CDK2 (cyclin dependent kinase 2)
- PDE4D (phosphodiesterase 4D)
- EPHA3 (EPH receptor A3)
- RALB (RAS like proto-oncogene B)
- ARHGEF1 (Rho guanine nucleotide exchange factor 1)
- MAP2K4 (mitogen-activated protein kinase kinase 4)
- PAK1 (p21 (RAC1) activated kinase 1)
- CDK1 (cyclin dependent kinase 1)
- ANXA2 (annexin A2)
- GRIN2B (glutamate ionotropic receptor NMDA type subunit 2B)
- CHEK2 (checkpoint kinase 2)
- FCGR2A (Fc gamma receptor IIa)
- IRF3 (interferon regulatory factor 3)
- CAMK2A (calcium/calmodulin dependent protein kinase II alpha)
- MARCKS (myristoylated alanine rich protein kinase C substrate)
- PPP1R14B (protein phosphatase 1 regulatory inhibitor subunit 14B)
- BCKDHA (branched chain keto acid dehydrogenase E1 subunit alpha)
- PTPRR (protein tyrosine phosphatase receptor type R)
- EGFR (epidermal growth factor receptor)
- TRHR (thyrotropin releasing hormone receptor)
- HSPB6 (heat shock protein family B (small) member 6)
